cbpp300
Homo sapiens, Harmonizome dataset GeneRIF Biological Term Annotations

Set type: biological term
Association: gene-biological term associations from literature-supported statements describing functions of genes
Measurement: association by literature curation

Genes (53):
- AMER1 (APC membrane recruitment protein 1)
- CA9 (carbonic anhydrase 9)
- CARM1 (coactivator associated arginine methyltransferase 1)
- CD59 (CD59 molecule (CD59 blood group))
- CGA (glycoprotein hormones, alpha polypeptide)
- COL2A1 (collagen type II alpha 1 chain)
- CREB1 (cAMP responsive element binding protein 1)
- CREBBP (CREB binding lysine acetyltransferase)
- CRTC2 (CREB regulated transcription coactivator 2)
- CYP11A1 (cytochrome P450 family 11 subfamily A member 1)
- DDX17 (DEAD-box helicase 17)
- EP300 (EP300 lysine acetyltransferase)
- EPO (erythropoietin)
- ETS1 (ETS proto-oncogene 1, transcription factor)
- ETS2 (ETS proto-oncogene 2, transcription factor)
- FOXO3 (forkhead box O3)
- HIF1A (hypoxia inducible factor 1 subunit alpha)
- HIF1AN (hypoxia inducible factor 1 subunit alpha inhibitor)
- ID4 (inhibitor of DNA binding 4)
- IFN1@ (interferon, type 1, cluster)
- IL5 (interleukin 5)
- IRF3 (interferon regulatory factor 3)
- IRF7 (interferon regulatory factor 7)
- KAT2B (lysine acetyltransferase 2B)
- KAT6A (lysine acetyltransferase 6A)
- KITLG (KIT ligand)
- KLK3 (kallikrein related peptidase 3)
- MDM2 (MDM2 proto-oncogene)
- MYB (MYB proto-oncogene, transcription factor)
- NCOA1 (nuclear receptor coactivator 1)
- NCOA2 (nuclear receptor coactivator 2)
- NFKB2 (nuclear factor kappa B subunit 2)
- NR3C1 (nuclear receptor subfamily 3 group C member 1)
- NR5A1 (nuclear receptor subfamily 5 group A member 1)
- PBX1 (PBX homeobox 1)
- POU1F1 (POU class 1 homeobox 1)
- PRKACA (protein kinase cAMP-activated catalytic subunit alpha)
- RARB (retinoic acid receptor beta)
- SFTPB (surfactant protein B)
- SIRT1 (sirtuin 1)
- SMAD3 (SMAD family member 3)
- SOCS1 (suppressor of cytokine signaling 1)
- SP1 (Sp1 transcription factor)
- SRC (SRC proto-oncogene, non-receptor tyrosine kinase)
- STAT1 (signal transducer and activator of transcription 1)
- STAT3 (signal transducer and activator of transcription 3)
- TAF5L (TATA-box binding protein associated factor 5 like)
- TCF3 (transcription factor 3)
- TGFB1 (transforming growth factor beta 1)
- TNC (tenascin C)
- TP53 (tumor protein p53)
- TRERF1 (transcriptional regulating factor 1)
- VEGFA (vascular endothelial growth factor A)
